Organism: Homo sapiens
Source: Gene Ontology annotations
Aspect: molecular function
Evidence codes: IDA direct assay; IEA electronic annotation

Genes annotated directly (3):
- BRD4 (bromodomain containing 4): enables, IDA PMID:29379197
- MLLT3 (MLLT3 super elongation complex subunit): enables, IDA PMID:25417107
- TNF (tumor necrosis factor): enables, IEA

GO term: histone H3K9ac reader activity
A histone reader that recognizes a histone H3 acetylated at lysine 9.
Identifier: GO:0140072
Parent terms: is a histone H3 reader activity
